Organism: Homo sapiens
Source: DrugCentral

Targets (10):
- RARA (retinoic acid receptor alpha): agonist; mechanism of action; pEC50 6.52; nuclear hormone receptor
- RORC (RAR related orphan receptor C): pEC50 4.85; nuclear hormone receptor
- RXRA (retinoid X receptor alpha): agonist; mechanism of action; pEC50 6.5; nuclear hormone receptor
- NR4A1 (nuclear receptor subfamily 4 group A member 1): pKd 6.09; nuclear other
- RARB (retinoic acid receptor beta): agonist; mechanism of action; pEC50 7.3; nuclear hormone receptor
- NR1H3 (nuclear receptor subfamily 1 group H member 3): pEC50 5.96; nuclear other
- RARG (retinoic acid receptor gamma): agonist; mechanism of action; pEC50 7.13; nuclear hormone receptor
- RXRG (retinoid X receptor gamma): agonist; mechanism of action; pEC50 6.66; nuclear hormone receptor
- NR1H2 (nuclear receptor subfamily 1 group H member 2): pEC50 5.76; nuclear other
- RXRB (retinoid X receptor beta): agonist; mechanism of action; pEC50 6.7; nuclear hormone receptor

Compound: alitretinoin
